silence
Homo sapiens, Harmonizome dataset GeneRIF Biological Term Annotations

Set type: biological term
Association: gene-biological term associations from literature-supported statements describing functions of genes
Measurement: association by literature curation

Genes (59):
MDM2 SLC5A3 EGFR E2F6 BAZ2A TGFBR2 DNMT3B DNMT1 IRF8 POU2F1 TOP1 MIR19A MIR155 ASS1 CCND1 PPM1D HTT CDH1 MMP9 ADAR CTNNB1 DIRAS3 ESR2 MIR20B BNIP3
WT1 GNL3 SUV39H1 SFRP2 AKT1 MIR17 MIR503 BIRC7 SETDB1 SGO2 POU1F1 GSTP1 TERT MIR432 BCL2L1 H2AX FSHR VEGFA CXCL12 MGMT CDKN1A MIR370 SERPINF1 PDGFA STAT1
DAXX BCL2 FOXM1 AGER KCNQ1OT1 BCL11B MSTN IFNG PRDM2
